# interleukin-10 binding

Organism: Rattus norvegicus
Source: Gene Ontology annotations
Aspect: molecular function
Evidence codes: IMP mutant phenotype; IPI physical interaction

Binding to interleukin-10.

Genes annotated directly (1):
- Il10ra (interleukin 10 receptor subunit alpha): enables, IPI with RGD:735591 PMID:12405978; IMP PMID:19428551

Identifier: GO:0019969
Synonyms: IL-10 binding
Parent terms: is a growth factor binding; is a cytokine binding
